ZSCAN21 (zinc finger and SCAN domain containing 21)
Homo sapiens, ChEA3 tissue library, colon

Content: genes co-expressed with the factor in samples of this tissue

Co-expressed genes (300):
ULBP3, HSF2, ZNF77, ZNF473, EIF2S1, ARL13B, HOMER1, RINT1, MATCAP2, RANBP6, CAMSAP1, AC093616.4, ZNF878, WDR47, ZKSCAN5, SPATA31H1, ULBP1, SUPV3L1, ATP6V1E2, ZNF184, FBXO33, CBX8, CBARP, NKRF, PSMC2,
RAE1, HSPA4, TMEM81, ERCC6L, KLHL15, FAM53A, DUSP14, ZNF670, PITHD1, SIRT1, ANLN, YWHAG, RPS7, RPL26, DBF4, RAET1L, RRN3, SSB, UBE2SP2, H2AZ2, HAT1, KYAT1, WDCP, PIP5K1A, ATP6V1H,
ZNF286A, CCT4, DNAJC6, PALS2, PHTF2, DBIL5P, UTP14A, PSMC1, ETF1, MOSPD1, NKIRAS1, PRX, ZKSCAN4, RBBP5, MOAP1, FANCB, CDK7, WIPI2, ZSCAN12P1, ZBTB11, ZNF263, PRDX1, DBR1, CCDC138, ATP6V1A,
UNC5A, SNX25, CDCA2, LRRC8E, PRPF4, ZNF92, PORCN, TRMT61B, TRIM37, ZNF597, YWHAQ, ZBTB46, CTNNAL1, RSL1D1, DIS3, ALKBH1, SMG8, METAP2, FAM220A, RLF, ALS2, RPL6, ADNP2, TIGD3, JADE3,
KATNA1, DNAJC2, HABP4, RTN4R, SKA2, DLGAP5, CTD-3138B18.4, GNPDA1, TEX10, POLR2B, RHEBL1, TYW1B, PPAT, TGIF2-RAB5IF, GATC, RABEP1, EID2, FANCM, RP11-1035H13.3, PSMB7, RPL32P29, STEEP1, SMU1, LMBR1, CCSAP,
PMS2, MFAP3L, H2AC25, RACGAP1, ARG2, AURKA, TMPRSS9, AL022067.1, NCAPG2, C4orf46, CTR9, YRDC, PGBD1, DYNC1LI1, SNIP1, ELOVL3, NPM1, SOX8, INTS2, TMEM38B, PSD2, PLD6, TMEM38A, SAR1A, AK3P3,
ANXA2, RGS9BP, GTF2B, CDC25A, CCDC126, RP11-849F2.7, MRM2, PCDHAC1, EPOP, NOXRED1, CDC25C, RPSAP61, TAF4B, RSL24D1, TMX2P1, MASTL, IFITM10, SLC39A6, EIF5A2, TUBB2BP1, CKAP5, CCT2, COPRS, RP11-728K20.1, RBM27,
ZFP1, CDK5R1, DAGLB, NUP58, ALKBH8, NUP98, GUCY2D, CDC14B, NUFIP1, ZNF204P, IFNWP2, OSBPL3, CCT6A, CCNT1, DNA2, ZNF146, GJA3, EIF4H, ESF1, TRIT1, AC004381.6, NCBP2, SOCS7, DNAJC8, LCA5,
CSTF3, LSG1, FASTKD5, ILF2, CKAP2, CFAP53, INTS13, GPR3, IRX2, CENPI, OSGIN2, NUP133, CLP1, ABCF2, POLR2C, ATP5MF-PTCD1, RPAP3, RPL37A, DNAJA1, WDR53, CITED1, SLC3A2, TNPO3, ALOXE3, STIP1,
KIF14, WDR75, RPF2, NIFK, FOXD1, HNRNPCP1, TPST1, HSF2BP, DLX2, GPR156, TXNRD3, MICU1, NEMP1, FUNDC1, NOC3L, PLEKHA8, CFAP161, CUL4B, ETV5, UBA2, PCGF6, EZH2, ADPRHL1, POLR1F, MSH2,
DDX21, RP11-73M18.2, STMN1, ZSCAN32, FGF9, ABCE1, PPP2CA, AMOTL2, GPR75, RPL4, RFC2, BAIAP2, WDHD1, HOXA1, ZNF416, CCDC121, ZC3HC1, PPIL4, HBS1L, HOXC6, PHF13, CAMK2N2, RPS17, HSP90AA6P, RRP1B,
TWF1P1, IPO7, ZC3H15, MEX3C, SLBP, MEX3D, KIFBP, LRRC20, PRKCI, LRWD1, ANKRD42, RPS19, PSMD6, ZNF410, CASTOR2, VBP1, VRK1, CNP, TRAPPC6B, ARID3C, TRIM23, RFC1, KANSL2, PSMA3, AGTPBP1
